microRNA: gga-miR-6646-3p
Species: Gallus gallus
Database: miRDB v6.0
Method: targets predicted by MirTarget, scored from 50 to 100; a score above 80 is most likely real

Predicted targets, score 80 to 90 (33):
- TPD52 (tumor protein D52)
- TMEM98 (transmembrane protein 98)
- SLC16A8 (solute carrier family 16 member 8)
- SGIP1 (SH3 domain GRB2 like endophilin interacting protein 1)
- KHDRBS3 (KH RNA binding domain containing, signal transduction associated 3)
- PYCR3 (pyrroline-5-carboxylate reductase 3)
- RAB5B (RAB5B, member RAS oncogene family)
- SELENOI2 (selenoprotein I 2)
- FBXO41 (F-box protein 41)
- LZTS3 (leucine zipper tumor suppressor family member 3)
- TBL3 (transducin beta like 3)
- C5orf15 (C5orf15 homolog)
- CABLES1 (Cdk5 and Abl enzyme substrate 1)
- ACTN1 (actinin, alpha 1)
- KPNA4 (karyopherin subunit alpha 4)
- CBP3B4A (corneous beta protein family 3 subfamily B member 4A)
- PSMA1 (proteasome subunit alpha 1)
- TMLHE (trimethyllysine hydroxylase, epsilon)
- CREB5 (cAMP responsive element binding protein 5)
- MVB12B (multivesicular body subunit 12B)
- KPNA3 (karyopherin subunit alpha 3)
- GRSF1 (G-rich RNA sequence binding factor 1)
- REEP2 (receptor accessory protein 2)
- LRRK2 (leucine rich repeat kinase 2)
- C1HXORF59 (chromosome 1 open reading frame, human CXORF59)
- NCOA3 (nuclear receptor coactivator 3)
- TCF12 (transcription factor 12)
- IGSF3 (immunoglobulin superfamily member 3)
- CDAN1 (codanin 1)
- PDIK1L (PDLIM1 interacting kinase 1 like)
- LMX1B (LIM homeobox transcription factor 1 beta)
- BAZ2B (bromodomain adjacent to zinc finger domain 2B)
- GDAP1 (ganglioside induced differentiation associated protein 1)

Predicted targets, score 90 to 100 (13):
- CALN1 (calneuron 1)
- CCBE1 (collagen and calcium binding EGF domains 1)
- ENDOUL (endonuclease, poly(U) specific)
- EPHA7 (EPH receptor A7)
- ITM2B (integral membrane protein 2B)
- LCAT (lecithin-cholesterol acyltransferase)
- MYH10 (myosin, heavy chain 10, non-muscle)
- SEPTIN7 (septin 7)
- SETBP1 (SET binding protein 1)
- SMG1 (SMG1, nonsense mediated mRNA decay associated PI3K related kinase)
- TSTD2 (thiosulfate sulfurtransferase like domain containing 2)
- XKR6 (XK related 6)
- ZNF555 (zinc finger protein 555)

Transcript models since retired from RefSeq, score 80 or more (22):
- XM_015278282
- XM_015278284
- XM_015279390
- XM_015279393
- XM_015281788
- XM_015282830
- XM_015285552
- XM_015286694
- XM_015291102
- XM_015291103
- XM_015291104
- XM_015291105
- XM_015291107
- XM_015291110
- XM_015291111
- XM_015291112
- XM_015293331
- XM_015294018
- XM_015295126
- XM_015295127
- XM_015295378
- XM_015296480
